# mesenchyme development

Organism: Danio rerio
Source: Gene Ontology annotations
Aspect: biological process
Evidence codes: IEA electronic annotation

The process whose specific outcome is the progression of a mesenchymal tissue over time, from its formation to the mature structure. A mesenchymal tissue is made up of loosely packed stellate cells.

Genes annotated directly (3):
- dla (deltaA): involved in, IEA
- dld (deltaD): involved in, IEA
- bmp7b (bone morphogenetic protein 7b): involved in, IEA

Further genes annotated to more specific terms (141):
tdgf1 atp6v0a1a eif3ba med14 alcama ocrl ptpn21 thraa klf2a col18a1a rgs2 satb2 wtip chd7 ncln erbb3b pak1 gria2a tbx1 leo1 nphp4 msgn1 nusap1 pnn ttc8
tfec fgf3 rcc2 med12 kctd1 coro1ca lrp5 radil fgfr2 pax6b zfhx4 dlc nrp1a tbxta cemip2 hdac4 colec11 capzb masp1 smo pdgfaa krt18a.1 hmgcrb kmt2a rax
prkd2 foxd3 dand5 tbx16l pef1 esf1 glrx2 tbx5a pdgfra pparda tal1 spaw pdgfrb kctd15a paf1 hmgcs1 olfm2a alx3 alx1 wdr11 cep41 slc39a6 vwa1 sox8a cygb1
eng sox19b mmd acvr1l bcl9l hand2 fbxl18 foxc1a sema3ab wnt8a dlx2a nrarpa loxl2b kat6a chd8 sema3e sema3aa tcf21 loxl2a tapt1b mmp17b vcana tfap2a krt8 kctd15b
sema3c rargb sf3b1 tncb foxe1 fn1a atr stat3 nomo prickle1b slc39a10 ikzf5 ovol1a dis3l2 foxc1b acvr2aa lef1 gdnfa klhl12 tle3a cdh2 gadd45aa septin6 cnbpa tln1
pard3ab fgf8a rab11fip2 atp6ap1b phactr4b adarb1a apc kbtbd8 meox1 vsx1 polr1a amer1 phactr4a zeb2a sema3d gpr22a

Identifier: GO:0060485
Synonyms: mesenchymal development
Parent terms: is a tissue development; is a animal gross anatomical part developmental process; part of animal organ development
Child terms with annotated genes: endocardial cushion development (6); proepicardium development (3); septum transversum development (3); paraxial mesoderm development (7); lateral mesoderm development (18); mesenchymal cell differentiation (107); sclerotome development (5); kidney mesenchyme development (1); mesenchyme morphogenesis (7)
